Organism: Homo sapiens
Source: Enrichr library PheWeb 2019
Set type: genes mapped to variants associated with a trait
Resource: http://pheweb.sph.umich.edu/

Genes (19):
- TDRD15 (tudor domain containing 15)
- RALYL (RALY RNA binding protein like)
- NFIB (nuclear factor I B)
- CFAP92 (cilia and flagella associated protein 92 (putative))
- FAM153CP (family with sequence similarity 153 member C, pseudogene)
- GNAO1 (G protein subunit alpha o1)
- SHISA9 (shisa family member 9)
- RP11-215A19.2
- CENPE (centromere protein E)
- MTNR1A (melatonin receptor 1A)
- ADCY8 (adenylate cyclase 8)
- ZFP64 (ZFP64 zinc finger protein)
- N4BP3 (NEDD4 binding protein 3)
- CDK8 (cyclin dependent kinase 8)
- DARS1 (aspartyl-tRNA synthetase 1)
- C10orf126 (chromosome 10 open reading frame 126)
- RP11-171N4.2
- NMBR (neuromedin B receptor)
- WWOX (WW domain containing oxidoreductase)

Gene set: Hypertrophy of breast (Gynecomastia)
